Organism: Homo sapiens
Source: Harmonizome dataset TISSUES Text-mining Tissue Protein Expression Evidence Scores
Set type: tissue
Association: protein-tissue associations from automated text-mining of biomedical literature
Measurement: association by text-mining

Genes (17):
PTGIS, LTBR, TNF, CD40, CASP8, CD40LG, FOXO1, CD27, MMP14, BCL2L11, ICAM1, TNFSF13B, CD44, BCL2, CD38, CASP3, VCAM1

Set: follicular dendritic cell line
